# spinocerebellar ataxia 36

Organism: Homo sapiens
Source: DISEASES (Jensen lab), knowledge channel; confidence from 1 to 5

An autosomal dominant cerebellar ataxia that is characterized by progressive ataxia, dysarthria, hyperreflexia, sensiorineural hearing loss and muscle atrophy, has material basis in mutation in the NOP56 gene.

Genes annotated directly (1):
- NOP56 (NOP56 ribonucleoprotein): confidence 5, MedlinePlus

Identifier: DOID:0050983
Synonyms: SCA36; spinocerebellar ataxia type 36
Parent terms: is a autosomal dominant cerebellar ataxia
